# hsa-miR-6770-5p

Organism: Homo sapiens
Source: DIANA-TarBase v9

Targets supported by HITS-CLIP (734):
PDE1C, MARS1, ASAP1, SOCS6, ADGRG1, LAMP1, RBM12, CELF5, CHD2, NYAP2, TMEM219, FXYD6-FXYD2, RTCB, PPP1R37, MYH9, TOP1, PHLDB1, HIF1A, CSTF2, LARP4B, SLC4A8, RHBDL1, RGS4, PTPRG, PLTP,
MIER3, MACF1, SHISA6, TOR1AIP1, CLU, PCDHA9, STXBP5L, MTOR, LZTS1, ZYG11B, FES, PROM1, PDE4D, PTPRK, BIRC6, NFIX, CCDC184, MRTO4, ZDHHC17, CHD9, ERBB4, PURA, SLC35F6, FAM199X, H3C10,
SYT3, ZBTB37, SRSF2, SLC30A9, SORL1, ZDHHC9, SCN3A, MYT1L, RTN1, PDS5B, GRIA3, NTRK2, PNP, PCDHA13, LRIG2, VAMP3, MON2, PCDHA1, NCAPG, ANAPC7, ABCB9, HMGCS1, TCF3, PPP1CC, SALL1,
SERINC1, ASH1L, TAB3, RBM23, MLLT10, GAB1, KMT2A, SMARCA2, ENSG00000285238, DCBLD2, EPB41L2, DOCK5, ZSWIM4, BUD13, NIPSNAP1, LASP1, CSPP1, ADGRL3, LUC7L2, MINK1, UNC5C, PRKCE, KMT5B, MAGI1, MPDZ,
NUCKS1, DGKD, LRRK2, CASK, ENSG00000285791, PLPPR4, MB21D2, DEDD, QSER1, UBA6, ATXN2, SQLE, EPN2, ANOS1, HNRNPM, PCDHA3, FLNA, PCDHA10, TRPC4AP, NELL2, ENC1, DNMBP, NOS1, USP15, DMAP1,
NRF1, SLC43A2, DLG4, CROT, WSB2, RICTOR, RAB35, TSC1, LNPK, DUSP16, MMGT1, TNRC6C, ASPHD1, EFTUD2, CELSR2, ZFAND6, TNK2, SUSD4, SOX5, HID1, MAT2B, QKI, TENM3, EPC1, AFTPH,
CHRM3, RNF103, LMNB1, CPD, DGKB, GAREM1, MAP1B, ZMIZ2, DNM1, LONP2, PLK2, XPO6, CSRNP3, KAT2A, RNF146, CAMTA2, LRRFIP2, FNDC3B, ANKHD1-EIF4EBP3, ENSG00000264324, USP9X, LRP1, DLG1, FGD1, CLCN3,
CECR2, GRSF1, LNPEP, SMAP1, LAMC1, EPC2, ZFP36, ATP5PO, ZBTB20, DOCK3, ANXA7, BCL9, PCDHA2, RUNDC3B, GLT8D1, EPAS1, MLLT3, KCNQ3, BTBD7, NANOS1, UNC5D, GMFB, ELAPOR1, PRKDC, METTL16,
TRIM33, TACC2, NLGN2, SYT11, FAM169A, GXYLT2, SLF2, ARID2, PPP1R9A, PCDHAC2, ATMIN, ADCK1, DKK3, ANKRD17, HNRNPH3, TRMT13, MEX3D, ARHGEF26, ANKRD13C, HIVEP2, BCORL1, RAB30, RYR2, RBM17, ENAH,
SACS, CHD4, MET, PGAP1, SYT14, CEPT1, TOR1AIP2, NCKAP1, HDAC4, CSMD3, ELF1, OTUD3, LIMCH1, PIKFYVE, NCOA3, ZMYM2, SGIP1, TOP2B, GTF2H1, KIF7, PRRC2B, MSANTD3-TMEFF1, SPECC1L-ADORA2A, BRSK2, CERS2,
UBAP2L, JAK1, LINGO2, VPS33B, HINT3, ABCD1, KIAA0408, PPP4R3B, FAHD2A, PODXL, NT5DC1, BTBD3, MAP2, SNRNP27, E2F3, TAF1, NBEA, ATP1A1, PRPF38B, ACACA, RGL1, PCDHA8, ZNF281, ADGRV1, SCN1A,
YEATS2, ADAMTS1, TBC1D14, SCD, ZSWIM6, DAAM1, DNAJC6, LUC7L3, STK36, ABCC4, CDC73, CHRNB2, NCBP1, TCF12, TYSND1, RNFT1, ZNF280C, SYNPO, EFEMP1, NCKIPSD, RNF113A, DCX, CNOT2, TSC22D2, NPLOC4,
MLLT1, SUPT3H, ABHD18, YWHAH, PTPRD, TMEM130, UBE4A, PGM2, TMEM108, CHL1, PEX6, SERINC5, CDYL2, ARMCX1, SIPA1L1, NFKBIL1, GTPBP10, PTK2, HDHD2, ENSG00000285130, PANK3, PIK3CG, SLC30A5, CEP44, TAF9B,
OBSL1, PXDN, SETBP1, MTA1, CEP120, SREBF2, DSCAML1, FMNL2, BAZ2A, SPECC1L, RPGRIP1L, PIP4K2A, TAB1, CAPN5, KIF1B, ATP9A, BAHD1, IPPK, EXOSC10, LRRC7, INO80D, EML4, VPS39, MYO5A, NCAN,
WDSUB1, DMXL2, HPS3, FCHO2, NWD2, VXN, ATR, RRAGB, CALM1, ENSG00000203546, RALGAPA1, PELP1, MED13L, DPY19L4, MTMR4, ITM2C, CASTOR2, SF3B5, TMEM50B, BLTP1, KLHL4, SEPTIN7, FMC1-LUC7L2, GNAI3, ARHGAP32,
KBTBD6, EPG5, MAP1A, GPRIN1, ADARB1, KCNG1, KARS1, BICD2, CDK5R1, PPP1R8, KCTD15, PPP4R3A, WASHC5, SMCO4, PCDHA11, AGFG1, TAOK1, CXCR4, RC3H1, ZNF292, PCDHA6, HERC1, DUSP8, GATAD2B, ATP6V1D,
DDX46, SF3B2, KLF6, DNAJC8, PKP4, ARHGAP35, NBAS, TMEFF1, TDP2, ST13, SETD2, PCDHA5, RPN1, AUTS2, CBX5, UNC13A, DCTN1, PDE10A, SNX30, CAPZA2, EIF2B3, ARMC7, MEF2D, TNXB, ATCAY,
CERT1, TANC2, SLC22A5, ATAD1, ZNF609, CAMK1D, SAV1, PTPRZ1, UBN2, FRY, CAPRIN2, ADGRB1, CANX, ZBTB14, MAN2A2, DCP2, MAG, UGP2, ELOVL4, KCNJ10, ELAVL4, SNRNP70, MAPKBP1, ZNF512, UTP6,
TBCE, UBAC2, OXR1, MAPK1, CCT8, GFAP, UBE4B, TAF4, ZFYVE16, NRAS, CSF1R, MYCBP2, VPS50, SLC61A1, KCNN2, NF1, PRKAA2, HNRNPUL2, PPP2CA, IDH1, SNX12, TP53INP1, RCOR1, H4C4, PTBP2,
VPS13A, NR3C2, SETD1B, TBL3, DMXL1, MICAL3, VCAN, LAPTM4B, DCTD, SOX11, PRDM2, TRPM4, MFSD11, FEM1C, HEATR1, TIAM1, LAMC3, ANKHD1, BRF2, MYSM1, H4C5, CDH6, NUP133, SRRM1, ZCCHC14,
RELN, NUP188, PIP4K2C, STYXL1, NCR3LG1, CCNT1, TMSB4X, KIAA0513, ALMS1, CDKL5, CARD10, RBM22, H4C13, PDE1A, BBLN, MEX3B, SACM1L, ATG2B, KCNA1, DERPC, LRP6, ST8SIA2, MIS12, ERGIC3, PKD2,
GARNL3, IMMT, ENSG00000249209, NR2C2, TBC1D10A, ZC3H7B, PLXNA2, FXYD6, SSRP1, HEG1, MAPK14, PPT1, NR4A2, AGO4, FUT9, ZBTB21, SDCBP, TIMM50, ADNP, HACL1, RNGTT, SAP30L, GNL1, CLPX, KDM5B,
USP31, CNOT8, TMEM185A, REV3L, PRPF8, CLUH, KANSL1L, BTBD10, PDIA3, BRINP1, ARFIP1, PUM1, SIDT2, DDHD1, PPP3CA, RAB21, OXSR1, PRRC2C, COPG1, FAF1, USP8, HEATR5A, KLHL7, ENSG00000288721, RHOBTB1,
GRIN2A, AKAP11, ABCC8, HP1BP3, AFF3, ZCCHC3, NFAT5, FANCB, TKT, CD2BP2, PCDHA4, TAFA2, STIMATE, SLC4A10, USP34, UBL7, NAGA, MYBBP1A, ARNT, TMEM59, CLCN6, HELZ, RARA, ZNF84, EPN1,
AP1G1, HAT1, CAMSAP3, UTRN, ENSG00000248751, SOCS7, TLE4, CAMTA1, PCDHA12, TAX1BP1, KCNK9, PCDHA7, STEAP4, UGCG, EDC3, ZEB2, MTX3, CDC5L, ARHGAP26, ZC3H8, PURB, ZNF638, MTRR, PGM2L1, VIRMA,
TARDBP, KLF9, RPRD2, GTF3C1, HEBP1, TP53BP1, NDUFAF4, H1-3, PTBP3, CNKSR2, WLS, ACVR2B, TET3, HMGXB3, SS18, CELF2, TEAD1, ENSG00000256500, TESK1, DOCK4, BCL7B, PHF20, NIPA2, UBR4, VANGL2,
ENSG00000284946, IL6ST, ANKS1A, AGPAT4, SYNPO2, GPM6A, RCBTB1, EIF4A2, NRXN3, SEC61A2, C1QTNF4, AKAP9, CIC, MAST4, SHPRH, CHTF8, KLHL24, TTC21B, APCDD1, NEDD9, FOXG1, MADD, RSPO2, AKAP6, FAT1,
ABHD16A, ARID1B, ENSG00000285827, SYNGR1, ENSG00000255330, CAMKK1, UBR5, CELF1, CLIP2, ARHGEF9, CDS1, DISP2, SRF, WEE1, USP49, FAM76A, HNRNPR, CLEC16A, ZNF148, RAB1A, LIG4, JARID2, KCNK1, TESPA1, PCDHAC1,
KLF8, SLC9A7, PDGFC, FAM120A, ASAH1, ASF1A, TGM2, KMT2D, ATE1, SPPL2B, SP1, ARFGEF2, NEK10, KBTBD2, MDN1, THOC2, ZNF865, ARL8A, PHLDB2, STIMATE-MUSTN1, CAP2, PACS1, PPP1R11, MAPK9, CNTNAP1,
CCDC6, MPPED2, USP30, ANKRD33B, ENTPD6, GRIN2B, ZNF106, CDK13, ACIN1
